Disease: 3MC syndrome 1
Species: Xenopus tropicalis
Database: Alliance of Genome Resources disease annotations
Description: A 3MC syndrome that has material basis in autosomal recessive inheritance of homozygous mutation in the mannan binding lectin serine peptidase 1 gene (MASP1) on chromosome 3q27.
Identifier: DOID:0060575
Synonyms: 3MC1; craniosynostosis with lid anomalies; MASP1-RELATED CONDITION; MASP1-RELATED DISORDERS; Michels syndrome; oculopalatoskeletal syndrome
Parent terms: is a 3MC syndrome; is a craniosynostosis; is a Eye Abnormalities
Evidence codes: IEA electronic annotation

Associated genes (1):
- masp1 (MBL associated serine protease 1): implicated via orthology, IEA based on MASP1 (Hsa)
